biotin binding
Homo sapiens, Gene Ontology annotations

Binding to biotin (cis-tetrahydro-2-oxothieno(3,4-d)imidazoline-4-valeric acid), the (+) enantiomer of which is very widely distributed in cells and serves as a carrier in a number of enzymatic beta-carboxylation reactions.

Identifier: GO:0009374
Synonyms: vitamin B7 binding; vitamin H binding
Parent terms: is a vitamin binding; is a monocarboxylic acid binding; is a heterocyclic compound binding; is a sulfur compound binding
Aspect: molecular function
Evidence codes: IDA direct assay; IEA electronic annotation; NAS non-traceable author statement; TAS traceable author statement

Genes annotated directly (5):
- PC (pyruvate carboxylase): enables, TAS PMID:8048912; IEA
- HLCS (holocarboxylase synthetase): enables, IDA PMID:14613969
- PCCA (propionyl-CoA carboxylase subunit alpha): enables, TAS PMID:3460076; IEA
- ACACB (acetyl-CoA carboxylase beta): enables, IEA
- MCCC1 (methylcrotonyl-CoA carboxylase subunit 1): enables, NAS PMID:11401427
